cone photoreceptor outer segment
Bos taurus, Gene Ontology annotations

The outer segment of a vertebrate cone photoreceptor that contains membrane discs that are contiguous with the ciliary membrane and containing opsin photoreceptor proteins.

Identifier: GO:0120199
Parent terms: is a photoreceptor outer segment
Aspect: cellular component
Evidence codes: IBA biological aspect of ancestor; IDA direct assay; IEA electronic annotation

Genes annotated directly (5):
- CNGA3 (cyclic nucleotide gated channel subunit alpha 3): located in, IDA PMID:7512693
- GUCA1A (guanylate cyclase activator 1A): is active in, IBA | located in, IDA PMID:9620085; IEA
- GUCA1B (guanylate cyclase activator 1B): is active in, IBA | located in, IEA
- RD3 (RD3 regulator of GUCY2D): located in, IEA
- SLC24A4 (solute carrier family 24 member 4): located in, IEA
